# nuclear inclusion body (GO:0042405)

Organism: Mus musculus
Source: miEAA, GO Annotations indirect mature

microRNAs (28):
mmu-miR-101a-3p, mmu-miR-101b-3p, mmu-miR-124-3p, mmu-miR-129-5p, mmu-miR-130a-3p, mmu-miR-17-5p, mmu-miR-181a-5p, mmu-miR-186-5p, mmu-miR-19a-3p, mmu-miR-218-5p, mmu-miR-329-3p, mmu-miR-340-5p, mmu-miR-362-3p, mmu-miR-466d-5p, mmu-miR-466i-3p, mmu-miR-466i-5p, mmu-miR-466k, mmu-miR-466l-5p, mmu-miR-466n-5p, mmu-miR-491-5p, mmu-miR-5101, mmu-miR-5104, mmu-miR-511-3p, mmu-miR-590-3p, mmu-miR-592-5p,
mmu-miR-669n, mmu-miR-684, mmu-miR-763
